TG(20:1(11Z)/20:2n6/20:5(5Z,8Z,11Z,14Z,17Z))
Homo sapiens, Harmonizome dataset HMDB Metabolites of Enzymes

Link: http://www.hmdb.ca/metabolites/HMDB50638
Set type: metabolite
Association: protein-metabolite associations by manual literature curation
Measurement: association by literature curation

Genes (34):
APOC3, MOGAT3, APOE, DGAT1, CEL, CD36, APOA1, APOA5, LIPG, MTTP, LIPC, PNLIPRP1, CES1, PNLIP, SLC27A1, CPT1B, PNLIPRP2, MOGAT2, LIPE, MGLL, APOB, CPT1A, CPT2, DGAT2, LIPF,
LIPA, CETP, PLB1, MOGAT1, PNPLA4, APOA4, P4HB, LPL, PNPLA3
